# defense response to symbiont

Organism: Bos taurus
Source: Gene Ontology annotations
Aspect: biological process
Further genes annotated only to more specific terms: 386
Evidence codes: IEA electronic annotation

Reactions triggered in response to the presence of a symbiont that act to protect or prevent damage to the host.

Genes annotated directly (1):
- JAK2 (Janus kinase 2): involved in, IEA

Identifier: GO:0140546
Parent terms: is a defense response to other organism
Child terms with annotated genes: antimicrobial humoral response (75); innate immune response (348)
